Organism: Homo sapiens
Source: Enrichr library Rare Diseases GeneRIF ARCHS4 Predictions
Set type: genes associated with a disease
Resource: https://www.ncbi.nlm.nih.gov/gene/about-generif

Genes (200):
LDHD, COBLL1, SREBF2, C7, GRAMD1B, TGFBR3, FREM2, RARRES2, FCN2, ADH1A, HP, SLC47A1, ZC3H7B, APOC1, RGN, C4A, HPR, FDX1, TMT1A, ADH1C, H6PD, PEG3, AMDHD1, GASK1B, FOXO4,
CTIF, ALAS1, TMPRSS6, CDC42BPB, ABCB4, AVPR1A, COQ8A, SLC23A2, TNS2, GJB1, PGRMC1, FTCD, ARHGEF10L, PLGLB2, C8B, ACO1, UGT1A4, GSTA1, LRP1, C4B, HGD, OBSL1, LAMB2, ABCG8, PGM5,
KNG1, C1S, TMEM129, OSGIN1, CERS2, KCNK3, GNS, TBX3, NFE2L1, MBL2, CYP11A1, PAPSS2, F11, ALDH2, HPX, KCNQ1, NR5A1, DHCR24, ENTPD5, INHA, SULT2A1, FBXO10, PON1, MTND4P20, SLC28A1,
C3, BHMT2, HPD, VTN, NR1H4, ACADVL, ITIH4, NR1I2, DDB1, PDGFD, SLC40A1, CYP2E1, AOX1, GATA6, SEC16B, CRAT, SLC22A1, ORM2, PC, ITIH1, HSD3B2, MAP3K5, HAO1, C6, CYP4A11,
F2, ZNF275, ADH6, TDO2, GNRHR, RP5-966M1.6, CYP2C8, CYP11B1, CIMIP2B, NUCB1, TAOK2, AADAC, NEURL1B, MST1, MTARC2, AFM, GPT, ALAD, ADH1B, ORM1, RHOBTB1, DPYS, SERPINA5, TM7SF2, SLC16A9,
MC2R, ABCA8, UGT2B7, ALDH1L1, APOE, GYS2, ALDH3A2, PCSK6, GLYCTK, PCK1, MAT1A, ACACB, LDLR, CYP2A6, SLC38A3, CYP17A1, CYP8B1, ACSM5, FDXR, EHHADH, C2CD2, MAOB, CES1, HRG, CPB2,
TST, EPHX1, SIK2, ALB, ALDH4A1, ATRN, APOA5, TNXA, PAH, ACSM2B, ZSWIM8, HSD17B6, ACSM2A, F9, STBD1, OTC, LSS, MYO7A, SCAP, SPTBN1, PROC, PTPRS, SCARB1, ANGPTL3, RP4-608O15.3,
SERPINC1, AKR1C4, NAGLU, NRK, SLC22A7, AGXT, SLC25A47, POR, SERPINA4, GRINA, MXRA7, MEGF8, SLCO1B1, CYP21A2, PRKACA, TSKU, SMIM10L2A, CYP2C9, SLC2A2, STAR, C8A, BAAT, LYVE1, APOC4-APOC2, UGT2B4

Gene set: ACTH deficiency
